Organism: Danio rerio
Source: Gene Ontology annotations
Aspect: molecular function
Evidence codes: IBA biological aspect of ancestor

Genes annotated directly (1):
- cnrip1b: enables, IBA

GO term: type 1 cannabinoid receptor binding
Binding to a type 1 cannabinoid receptor.
Identifier: GO:0031718
Parent terms: is a cannabinoid receptor binding
